# vitamin transport

Organism: Macaca mulatta
Source: Gene Ontology annotations
Aspect: biological process
Evidence codes: IBA biological aspect of ancestor; IEA electronic annotation

The directed movement of vitamins into, out of or within a cell, or between cells, by means of some agent such as a transporter or pore. A vitamin is one of a number of unrelated organic substances that occur in many foods in small amounts and that are necessary in trace amounts for the normal metabolic functioning of the body.

Genes annotated directly (2):
- AFM (afamin): involved in, IEA; IBA
- TTPA (alpha tocopherol transfer protein): involved in, IBA

Genes annotated directly: involved in, IEA (6):
LRP2 APOA1 SLC19A1 SLC19A2 SLC19A3 GC

Further genes annotated to more specific terms (39):
- TMEM237 (transmembrane protein 237)
- SLC2A7 (solute carrier family 2 member 7)
- SLCO5A1 (solute carrier organic anion transporter family member 5A1)
- ABCG2 (ATP binding cassette subfamily G member 2)
- FOLR2 (folate receptor beta)
- SLC2A5 (solute carrier family 2 member 5)
- SLC52A3 (solute carrier family 52 member 3)
- SLC2A4 (solute carrier family 2 member 4)
- FOLR1 (folate receptor alpha)
- LOC715795 (solute carrier family 2, facilitated glucose transporter member 3)
- SLC46A1 (solute carrier family 46 member 1)
- SLC2A8 (solute carrier family 2 member 8)
- RTBDN (retbindin)
- ABCC5 (ATP binding cassette subfamily C member 5)
- SLC22A1 (solute carrier family 22 member 1)
- TCN1 (transcobalamin 1)
- A0A5F8AF03
- SLC23A2 (solute carrier family 23 member 2)
- SLC22A2 (solute carrier family 22 member 2)
- SLC5A6 (solute carrier family 5 member 6)
- TCN2 (transcobalamin 2)
- SLC35F3 (solute carrier family 35 member F3)
- CBLIF (cobalamin binding intrinsic factor)
- SLC27A1 (solute carrier family 27 member 1)
- SLC2A1 (solute carrier family 2 member 1)
- SLC44A4 (solute carrier family 44 member 4)
- SLC2A3 (solute carrier family 2 (facilitated glucose transporter), member 3)
- SCARB1 (scavenger receptor class B member 1)
- ABCD4 (ATP binding cassette subfamily D member 4)
- SLC49A4 (solute carrier family 49 member 4)
- SLC25A19 (solute carrier family 25 member 19)
- SLC2A9 (solute carrier family 2 member 9)
- SLC2A2 (solute carrier family 2 member 2)
- SLC52A1 (solute carrier family 52 member 1)
- SLC2A10 (solute carrier family 2 member 10)
- CUBN (cubilin)
- CD320 (CD320 molecule)
- SLC23A1 (solute carrier family 23 member 1)
- SLC52A2 (solute carrier family 52 member 2)

Identifier: GO:0051180
Parent terms: is a transport
Child terms with annotated genes: biotin transport (3); folic acid transport (6); thiamine transport (8); cobalamin transport (6); vitamin B6 transport (3); riboflavin transport (6); vitamin transmembrane transport (17); dehydroascorbic acid transport (11); vitamin A transport (1)
